thymine catabolic process (GO:0006210)
Homo sapiens, miEAA, GO Annotations indirect mature

microRNAs (57):
- hsa-miR-124-3p
- hsa-miR-1297
- hsa-miR-1304-3p
- hsa-miR-149-5p
- hsa-miR-1827
- hsa-miR-204-5p
- hsa-miR-211-5p
- hsa-miR-214-5p
- hsa-miR-24-3p
- hsa-miR-26a-5p
- hsa-miR-26b-5p
- hsa-miR-27a-3p
- hsa-miR-27b-3p
- hsa-miR-302b-3p
- hsa-miR-3064-5p
- hsa-miR-3116
- hsa-miR-3126-3p
- hsa-miR-3159
- hsa-miR-320e
- hsa-miR-3652
- hsa-miR-3680-3p
- hsa-miR-3937
- hsa-miR-4282
- hsa-miR-4284
- hsa-miR-4430
- hsa-miR-4446-5p
- hsa-miR-4465
- hsa-miR-4740-3p
- hsa-miR-4755-5p
- hsa-miR-4772-3p
- hsa-miR-4794
- hsa-miR-494-5p
- hsa-miR-5001-3p
- hsa-miR-5006-3p
- hsa-miR-609
- hsa-miR-623
- hsa-miR-627-3p
- hsa-miR-6504-3p
- hsa-miR-6504-5p
- hsa-miR-6514-3p
- hsa-miR-660-3p
- hsa-miR-661
- hsa-miR-664a-5p
- hsa-miR-6762-5p
- hsa-miR-6772-5p
- hsa-miR-6776-5p
- hsa-miR-6778-3p
- hsa-miR-6791-3p
- hsa-miR-6811-3p
- hsa-miR-6829-3p
- hsa-miR-6836-3p
- hsa-miR-6842-3p
- hsa-miR-6845-5p
- hsa-miR-6847-3p
- hsa-miR-6872-3p
- hsa-miR-6890-3p
- hsa-miR-7151-3p
